GOBP_REGULATION_OF_BONE_MINERALIZATION
Homo sapiens, MSigDB 2026.2.Hs, GO biological process

regulation of bone mineralization

Exact source: GO:0030500

Members (69):
FGF23 SMAD3 OSR1 GREM1 ADGRV1 TRPM4 PTH BMP2 PKDCC TFAP2A NELL1 ALOX5 GPM6B NBR1 ANKH TXLNG FZD9 PTK2B S1PR1 VDR ECM1 TWIST1 TMEM119 FBN2 NOTUM
BMPR1B CCL3 MIR208A P2RX7 BMP2K BMPR1A ADGRG6 ACVR2B MGP KL SRGN ISG15 BMP6 SGMS2 BGLAP WNT4 ENPP1 RFLNB ANO6 RXRA MEF2C BCOR AHSG SLC8A1 CYP27B1
BMP4 OSR2 PTN STATH ACVR2A RFLNA ACTN3 RXRB LTF TENT5A CCN1 ATRAID SLC20A2 DDR2 BMP7 CCR1 ACVR1 ATP2B1 BMPR2
